Organism: Rattus norvegicus
Source: Gene Ontology annotations
Aspect: biological process
Evidence codes: IDA direct assay; IEA electronic annotation; IMP mutant phenotype; ISO sequence orthology

Genes annotated directly (4):
- Alox12 (arachidonate 12-lipoxygenase, 12S type): involved in, IMP PMID:10733500
- Itgax (integrin subunit alpha X): involved in, IEA; ISO
- Lcn2 (lipocalin 2): involved in, IDA PMID:25557118
- Mir21 (microRNA 21): involved in, IMP PMID:31759996

GO term: positive regulation of endothelial tube morphogenesis
Any process that activates or increases the frequency, rate or extent of endothelial tube morphogenesis.
Identifier: GO:1905956
Synonyms: up regulation of endothelial tube morphogenesis; up-regulation of endothelial tube morphogenesis; upregulation of endothelial tube morphogenesis
Parent terms: is a positive regulation of multicellular organismal process; is a regulation of endothelial tube morphogenesis; is a positive regulation of morphogenesis of an epithelium
Regulates: positively regulates endothelial tube morphogenesis
